Organism: Homo sapiens
Source: miEAA, miRPathDB GO Biological process mature

microRNAs (2):
hsa-miR-181a-5p, hsa-miR-27b-3p

microRNA set: negative regulation of cell proliferation involved in heart valve morphogenesis
